# stereocilium

Organism: Bos taurus
Source: Gene Ontology annotations
Aspect: cellular component
Evidence codes: IBA biological aspect of ancestor; IEA electronic annotation; ISS sequence or structural similarity

An actin-based protrusion from the apical surface of auditory and vestibular hair cells and of neuromast cells. These protrusions are supported by a bundle of cross-linked actin filaments (an actin cable), oriented such that the plus (barbed) ends are at the tip of the protrusion, capped by a tip complex which bridges to the plasma. Bundles of stereocilia act as mechanosensory organelles.

Genes annotated directly (7):
- ADGRV1 (adhesion G protein-coupled receptor V1): is active in, IBA
- GRXCR1 (glutaredoxin and cysteine rich domain containing 1): is active in, IBA | located in, IEA
- LOXHD1 (lipoxygenase homology PLAT domains 1): is active in, IBA
- PLS1 (plastin 1): located in, ISS; IEA
- RHOC (ras homolog family member C): located in, IEA; ISS
- RIPOR2 (RHO family interacting cell polarization regulator 2): located in, ISS; IEA
- STX4 (syntaxin 4): located in, ISS; IEA

Genes annotated directly: located in, IEA (32):
ATP8B1, BBS2, CIB2, CLIC5, CLRN1, ELMOD3, EPS8, EPS8L2, ESPN, ESPNL, FCHSD2, FSCN2, HOMER2, IFT20, MORN4, MPP1, MYO3A, MYO3B, MYO7A, NHERF1, OSBPL2, PAFAH1B1, PCDH15, PDZD7, PTPRQ,
RDX, TMC1, TMC2, TPRN, TSPEAR, TWF2, WHRN

Further genes annotated to more specific terms (6):
STRC MYO1C PJVK USH1C PKHD1L1 USH2A

Identifier: GO:0032420
Parent terms: is a neuron projection; is a actin-based cell projection; part of stereocilium bundle
Child terms with annotated genes: stereocilium tip (14); stereocilium membrane (5); stereocilium base (5)
